nuclear chromosome
Caenorhabditis elegans, Gene Ontology annotations

A chromosome that encodes the nuclear genome and is found in the nucleus of a eukaryotic cell during the cell cycle phases when the nucleus is intact.

Identifier: GO:0000228
Parent terms: is a chromosome; part of nuclear lumen
Child terms with annotated genes: condensed nuclear chromosome (45); GINS complex (4); Swr1 complex (7); nuclear origin of replication recognition complex (5); epsilon DNA polymerase complex (4); Ino80 complex (3); Slx1-Slx4 complex (2); nuclear replication fork (19); Sin3-type complex (2); CMG complex (2)
Aspect: cellular component
Evidence codes: IBA biological aspect of ancestor; IDA direct assay; IEA electronic annotation

Genes annotated directly (9):
- athp-2 (Bromodomain adjacent to zinc finger domain protein 1A): is active in, IBA
- dpy-26 (Condensin complex subunit dpy-26): located in, IDA PMID:8939869
- dpy-27 (Chromosome condensation protein dpy-27): located in, IDA PMID:7954812
- mes-4 (Histone-lysine N-methyltransferase mes-4): is active in, IDA PMID:12077420
- orc-2 (Origin recognition complex subunit 2): located in, IDA PMID:20405020
- sdc-1 (C2H2-type domain-containing protein;Zinc finger protein sdc-1): located in, IDA PMID:11937488
- sdc-2 (Sex determination and dosage compensation protein sdc-2): located in, IDA PMID:11937488
- snfc-5 (SWI/SNF Subunit INI1 DNA binding domain-containing protein): located in, IEA
- spo-11 (DNA topoisomerase (ATP-hydrolyzing);Meiotic recombination protein spo-11): is active in, IBA

Further genes annotated to more specific terms (87):
- klp-19 (Kinesin-like protein klp-19)
- syp-4 (Synaptonemal complex protein 4)
- rec-8 (Meiotic recombination protein rec-8)
- syp-5 (ING domain-containing protein;PH domain-containing protein)
- cdc-6 (Cell division control protein)
- pold-2 (putative DNA polymerase delta small subunit)
- syp-2 (Biogenesis of lysosome-related organelles complex 1 subunit 1)
- ruvb-2 (RuvB-like 2)
- csr-1 (Piwi domain-containing protein)
- R03H10.6 (Replication protein A OB domain-containing protein)
- nol-6 (Nucleolar protein 6)
- tim-1 (Protein timeless homolog)
- air-2 (Aurora/IPL1-related protein kinase 2)
- ruvb-1 (RuvB-like 1)
- him-3 (HORMA domain-containing protein)
- sep-1 (Separin homolog sep-1)
- smc-5 (Structural maintenance of chromosomes protein 5)
- dpy-28 (Condensin complex subunit 1)
- pole-3 (DNA polymerase epsilon subunit 3)
- csc-1 (Chromosome segregation and cytokinesis defective protein 1)
- hpr-9 (Cell cycle checkpoint control protein;Cell cycle checkpoint protein hpr-9)
- psf-2 (putative DNA replication complex GINS protein PSF2)
- lron-7 (LRRCT domain-containing protein)
- pole-1 (DNA polymerase epsilon catalytic subunit)
- htp-2 (HORMA domain-containing protein)
- slx-1 (Structure-specific endonuclease subunit SLX1 homolog)
- zhp-4 (Zip homologous protein 4)
- mrt-2 (Cell cycle checkpoint protein RAD1 homolog mrt-2)
- orc-1 (Origin recognition complex subunit 1)
- zhit-1 (HIT-type domain-containing protein)
- D1007.8 (Nucleic acid-binding, OB-fold protein)
- T24C4.5 (DNA primase)
- R03H10.7 (Replication protein A OB domain-containing protein)
- ssl-1 (Helicase ssl-1)
- htp-3 (HORMA domain-containing protein)
- orc-5 (Origin recognition complex subunit 5 C-terminal domain-containing protein)
- drh-3 (Helicase ATP-binding domain-containing protein)
- mei-2 (Meiotic spindle formation protein 2)
- zim-3 (C2H2-type domain-containing protein)
- twnk-1 (SF4 helicase domain-containing protein)
- rad-51 (DNA repair protein RAD51 homolog)
- rpa-2 (Replication protein A C-terminal domain-containing protein)
- arp-6 (Actin-like protein C08B11.6)
- smc-6 (Structural maintenance of chromosomes protein 6 homolog smc-6)
- lin-54 (CRC domain-containing protein;Protein lin-54)
- R04F11.3 (DNA polymerase delta subunit 3)
- orc-4 (ORC (Origin Recognition Complex) subunit)
- pri-1 (DNA primase small subunit)
- sin-3 (Paired amphipathic helix protein sin-3)
- ego-1 (RNA-directed RNA polymerase)
- him-8 (C2H2-type domain-containing protein)
- vps-72 (Vacuolar protein sorting-associated protein 72 homolog)
- pri-2 (DNA primase large subunit)
- psf-1 (putative DNA replication complex GINS protein PSF1)
- ekl-4 (DNA methyltransferase 1-associated protein 1)
- air-1 (Aurora kinase)
- lin-14 (Protein lin-14)
- tipn-1 (Protein TIPIN homolog)
- mcm-10 (Protein MCM10 homolog)
- athp-1 (PHD-type domain-containing protein)
- zhp-2 (Zip homologous protein 2)
- pole-2 (putative DNA polymerase epsilon subunit 2)
- zhp-1 (Zip homologous protein 1)
- pal-1 (Homeobox protein pal-1)
- sld-5 (DNA replication complex GINS protein SLD5;DNA replication complex GINS protein SLD5 C-terminal domain-containing protein)
- rpa-4 (RPA_C domain-containing protein;Replication protein A C-terminal domain-containing protein)
- smrc-1 (SWI/SNF-related matrix-associated actin-dependent regulator of chromatin subfamily A-like protein 1 homolog)
- atl-1 (Serine/threonine-protein kinase ATR;non-specific serine/threonine protein kinase)
- syp-3 (Synaptonemal complex protein 3)
- ekl-1 (Tudor domain-containing protein)
- div-1 (DNA polymerase alpha subunit B)
- ceh-39 (Homeobox protein ceh-39)
- pold-1 (DNA polymerase delta catalytic subunit)
- rpa-1 (putative replication factor A 73 kDa subunit)
- zim-1 (C2H2-type domain-containing protein)
- zhp-3 (Zip homologous protein 3)
- pole-4 (Transcription factor CBF/NF-Y/archaeal histone domain-containing protein)
- psf-3 (DNA replication complex GINS protein PSF3)
- cid-1 (4Fe-4S ferredoxin-type domain-containing protein)
- htp-1 (HORMA domain-containing protein)
- rad-50 (DNA repair protein rad-50;Zinc-hook domain-containing protein)
- R06C7.2 (BEN domain-containing protein)
- him-18 (SAP domain-containing protein)
- zim-2 (C2H2-type domain-containing protein)
- mcrs-1 (FHA domain-containing protein)
- ctf-4 (WDHD1/CFT4 second beta-propeller domain-containing protein)
- brc-2 (DNA repair protein brc-2)
